# molybdopterin cofactor metabolic process

Organism: Mus musculus
Source: Gene Ontology annotations
Aspect: biological process
Evidence codes: IBA biological aspect of ancestor; IEA electronic annotation

The chemical reactions and pathways involving the molybdopterin cofactor (Moco), essential for the catalytic activity of some enzymes, e.g. sulfite oxidase, xanthine dehydrogenase, and aldehyde oxidase. The cofactor consists of a mononuclear molybdenum (Mo-molybdopterin) or tungsten ion (W-molybdopterin) coordinated by one or two molybdopterin ligands.

Genes annotated directly (1):
- Mocos (molybdenum cofactor sulfurase): involved in, IBA; IEA

Further genes annotated to more specific terms (5):
Gphn Mocs1 Mocs2 Mocs3 Nfs1

Identifier: GO:0043545
Synonyms: Moco metabolic process; Moco metabolism; molybdopterin cofactor metabolism
Parent terms: is a organophosphate metabolic process; is a prosthetic group metabolic process
Child terms with annotated genes: Mo-molybdopterin cofactor metabolic process (6); molybdopterin cofactor biosynthetic process (6)
